Kinome_1095
Homo sapiens, DSigDB

Evidence: kinase inhibitor profiling, Roche panel

Targets (1):
- CDC7 (cell division cycle 7): Ki 5.01187 nM
